# MRPL39

Organism: Homo sapiens
Source: Harmonizome dataset Pathway Commons Protein-Protein Interactions
Set type: interacting protein
Association: protein-protein associations from low-throughput or high-throughput protein-protein interaction data
Measurement: association by data aggregation

mitochondrial ribosomal protein L39. Mammalian mitochondrial ribosomal proteins are encoded by nuclear genes and help in protein synthesis within the mitochondrion. Mitochondrial ribosomes (mitoribosomes) consist of a small 28S subunit and a large 39S subunit. They have an estimated 75% protein to rRNA composition compared to prokaryotic ribosomes, where this ratio is reversed. Another difference between mammalian mitoribosomes and prokaryotic ribosomes is that the latter contain a 5S rRNA. Among different species, the proteins comprising the mitoribosome differ greatly in sequence, and sometimes in biochemical properties, which prevents easy recognition by sequence homology. This gene encodes a 39S subunit protein. Two transcript variants encoding distinct isoforms have been described. A pseudogene corresponding to this gene is found on chromosome 5q. [provided by RefSeq, Jul 2008] (NCBI Entrez Gene Database, 54148)

Genes (265):
ME2 YWHAB NONO SLIRP DHX30 ILF3 CCT7 COX4I1 ERAL1 MRPL43 MRPL22 SLC25A11 TWNK ALDH1B1 OAT SUCLG2 MTIF2 PMPCA SLC25A1 ACAD9 ATP5F1B MRPL19 MRPS5 UBXN1 NDUFS1
SUCLA2 MRPL16 ABCD3 KRT8 NDUFAF3 HNRNPDL VPS35 TARS2 NSUN4 RARS2 MRPL11 RCC1L MRPL52 MRPS18B MRPL2 MRPL21 THNSL1 MRPL50 NDUFA13 MTG1 TCF3 PHB2 MTRES1 MRM1 MRPS35
LRRC47 TMLHE GTPBP10 VDAC1 HARS2 MRPS30 ABCB7 DNAJA3 PTCD3 UQCRC1 MRPS17 HSD17B10 USP32 MMUT RBFA SSBP1 MRPL28 ATP5MG TEFM KRT18 LAMTOR3 CHCHD1 MRPS2 IMMT MRPL49
TFAM DBT NOA1 HSPA1B NUP93 RPUSD3 VDAC3 PRDX5 AGK NDUFA9 MRPS7 PARS2 GADD45GIP1 MRPS14 ERP44 ECI1 MRPL20 MRPL55 ISCA1 DLD PYCR2 TUBA1A MRPL37 ATP5F1A HADHA
PUS1 MRPS31 MTPAP SDHA ZNG1B PNPT1 MRPS25 TRUB2 NPM1 FASTKD2 MRPS11 MRPS28 ECH1 NDUFS8 HDHD5 ALDH2 KARS1 MRPL27 NGRN ERLIN2 ELOB IGF2BP2 UQCRC2 GRSF1 GLDC
AIFM1 SFXN1 GLUD1 PHB1 MRPL15 ELOC MRPL46 YARS2 CAND1 NDUFS2 MRPL12 PAN2 HIGD1A C1QBP MTARC1 MRPL14 MRPL32 SLC25A12 MRPS26 MCU SLC25A10 MRPL44 DDX28 MRPL48 PDK3
MRPL18 RPUSD4 MRPS21 UQCRFS1 COQ8A LETM1 ATP5PB SLC25A3 MRPL9 MRPL10 LRPPRC SOX2 NDUFS3 MCAT MRPL58 ALDH1L2 MRPS15 TRMT10C VARS2 MRRF MRPL38 SMC1A AP2M1 POLRMT MRPL17
MALSU1 MRPL40 VBP1 MRPL4 MRPS27 MRPL41 AASS PRDX4 DLST SHMT2 PAN3 FASTKD1 UBC MRPL1 SLC25A4 KRT19 PLEC MRPS18A MRPS16 ATAD3A CDK1 MRPL54 TIMM21 TOP1 ACADVL
LONP1 YME1L1 NME4 NDUFV1 OXA1L MRPL13 GRPEL1 HK1 FLAD1 MRPS24 MRPL47 ATP5F1C TUFM FARS2 POLDIP2 MRPL3 SUCLG1 TRIP13 USP6 TP53 MRPS34 CPT2 PRORP PFDN2 TFB1M
MCCC2 ARCN1 SLC25A13 AARS2 PMPCB HSPA9 PGAM5 PUSL1 MRPS10 SUPV3L1 SLC25A18 METTL17 MMAB MRPS23 SLC25A5 DAP3 CUL3 CLPX ACOT9 MRM3 NIPSNAP1 ETFA STOML2 SARS2 MOV10
MRPL51 TSR1 AFG3L2 MRPS6 FARSA ALDH18A1 ATP5PD MRPL24 HSPD1 ATAD3B PCCB MRPS22 MRPS9 SLC25A6 PTCD1

Link: http://www.ncbi.nlm.nih.gov/gene/54148
